PMC4803789 F2
Homo sapiens, Enrichr library PFOCR Pathways 2023

Study: PMC4803789
Set type: genes read from a pathway figure of a published paper
Resource: https://pfocr.wikipathways.org/

Genes (15):
ATG10, ATG101, ATG12, ATG13, ATG16L1, ATG3, ATG4B, ATG5, ATG7, BCL2, MTOR, ULK1, ULK2, UVRAG, WIPI2
